Organism: Mus musculus
Source: Alliance of Genome Resources disease annotations
Evidence codes: IEA electronic annotation; TAS traceable author statement

Associated genes (1):
- Col6a1 (collagen, type VI, alpha 1): implicated, TAS (Col6a1<em1Sal>) PMID:41287928 | implicated via orthology, IEA based on COL6A1 (Hsa)

Disease: Ullrich congenital muscular dystrophy 1A
An Ullrich congenital muscular dystrophy characterized by generalized muscle weakness and striking hypermobility of distal joints in conjunction with variable contractures of more proximal joints and normal intelligence that has material basis in homozygous, compound heterozygous, or heterozygous mutation in the COL6A1 gene on chromosome 21q22.
Identifier: DOID:0060946
Synonyms: UCMD1A
Parent terms: is a Ullrich congenital muscular dystrophy
